Van Maldergem syndrome 1
Caenorhabditis elegans, Alliance of Genome Resources disease annotations

A Van Maldergem syndrome that has material basis in homozygous mutation in the DCHS1 gene on chromosome 11p15.

Identifier: DOID:0080585
Synonyms: VMLDS1
Parent terms: is a Van Maldergem syndrome
Evidence codes: IEA electronic annotation

Associated genes (1):
- cdh-1 (Cadherin domain-containing protein): implicated via orthology, IEA based on DCHS1 (Hsa)
